# mybpc2a

Organism: Danio rerio
Source: FishEnrichr library GO Biological Process 2018
Set type: genes annotated to a Gene Ontology biological process

Genes (10):
cdc42l, cobl, mxtx2, nedd9, rflna, rflnb, shroom1, shroom3, shroom4, vangl2
